# larval midgut transition region

Organism: Drosophila melanogaster
Source: Alliance of Genome Resources curated wild-type expression

Middle part of the larval posterior midgut, pH6.

Genes expressed here (3):
- AstC (Allatostatin C): (third instar larval stage, immunohistochemistry) PMID:19319573
- Dh31 (Diuretic hormone 31): (third instar larval stage, immunohistochemistry) PMID:19319573
- Mip (Myoinhibiting peptide precursor): (third instar larval stage, immunohistochemistry) PMID:19319573

Identifier: FBbt:00047112
Parent terms: is a gut section; part of embryonic/larval posterior midgut
